Disease: Gilbert syndrome
Species: Drosophila melanogaster
Database: Alliance of Genome Resources disease annotations
Description: A bilirubin metabolic disorder that involves elevated levels of unconjugated bilirubin as bilirubin is not being conjugated as a result of reduced glucuronyltransferase activity.
Identifier: DOID:2739
Synonyms: Arias type hyperbilirubinemia; constitutional hyperbilirubinemia; constitutional liver dysfunction; Familial Nonhemolytic Jaundice; Gilbert's Disease; Gilbert's Syndrome
Parent terms: is a bilirubin metabolic disorder; is a Hereditary Hyperbilirubinemia
Evidence codes: IEA electronic annotation

Associated genes (3):
- Ugt302K1 (UDP-glycosyltransferase family 302 member K1): implicated via orthology, IEA based on UGT1A1 (Hsa)
- Ugt35C1 (UDP-glycosyltransferase family 35 member C1): implicated via orthology, IEA based on UGT1A1 (Hsa)
- Ugt49B2 (UDP-glycosyltransferase family 49 member B2): implicated via orthology, IEA based on UGT1A1 (Hsa)
